Gene-disease associations from all sources, text mining included, DisGeNET
Organism: Homo sapiens
Each line gives the genes, then the name.

AKT2, CD40LG, IDUA -> Large tonsils (finding)
ACTG1 -> Large, squared nose tip
STAT5B -> Laron syndrome type 2
FLNB, COL7A1 -> Larsen syndrome, dominant type
CHST3 -> Larsen syndrome, recessive type
NBEAL1 -> Larva Migrans, Cutaneous
SERPING1 -> Laryngeal Edema
FGFR2, BRPF1 -> Laryngeal Obstruction
RAPGEF6 -> Laryngeal Paralysis
CD38 -> Laryngeal Sarcoma
KIT, PDGFRA -> Laryngeal Small Cell Carcinoma
APOA1 -> Laryngeal amyloidosis
LBR, PTH1R -> Laryngeal calcification
SLC26A2 -> Laryngeal cartilage malformation
BCL2, MKI67, NT5E, TP53, AKR1C3 -> Laryngeal papillomatosis
NUTM1 -> Laryngeal verrucous carcinoma
MYBPC1, HAAO, FRAS1, AMER1 -> Laryngeal web
LAMA3 -> Laryngoonychocutaneous syndrome
ATM, ERBB2, MDM2 -> Laryngopharyngeal Cancer
SLC26A2, FLNB, SMAD4 -> Laryngotracheal stenosis
EPHA3, GABRG2, TNFSF10, SMUG1, EMX2OS -> Larynx carcinoma recurrent
NAGA, TECPR2 -> Late Infantile Neuroaxonal Dystrophy
PDYN -> Late cortical cerebellar atrophy
ARNTL, PER3, TIMELESS, MIR182 -> Late insomnia
CHI3L1, SPINK5 -> Late onset atopic dermatitis
CYP21A2, POMC, HMGCR, PCOS1 -> Late onset congenital adrenal hyperplasia
CYP1B1 -> Late onset congenital glaucoma
APOE, CACNA1C, GLO1, SCN2A -> Late onset epilepsy
GAST, GRP, HLA-C -> Late onset hypogammaglobulinemia
CRP -> Late onset neonatal pneumonia
GALC, GLB1 -> Late-Onset Globoid Cell Leukodystrophy
ACTA1, NEB, TNPO3 -> Late-onset distal muscle weakness
ELN -> Late-onset focal dermal elastosis
TBX19 -> Late-onset isolated adrenocorticotropic hormone deficiency
COL17A1 -> Late-onset junctional epidermolysis bullosa
GCLC -> Late-onset spinocerebellar degeneration
FSHB, C20orf181 -> Lateral Medullary Syndrome
MTHFR -> Lateral Sinus Thrombosis
CASP3 -> Lateral developmental cyst of jaw
RAB23 -> Lateral displacement of patellae
